Organism: Homo sapiens
Source: Enrichr library Rummagene kinases
Set type: gene sets mined from supplementary tables of open-access papers
Resource: https://rummagene.com/

Genes (13):
TNS1, TOGARAM1, TP53BP2, TPK1, TRAF6, TRAPPC10, TRIM33, TRIP11, TRPC5, TRPC7, TSPAN13, TSPAN7, TTC13

Gene list: PMC10330983-ab-22-0432-Supplementary-Table-11.pdf-160-TNIK TNIK
Study: PMC10330983
